hydrolase activity, hydrolyzing O-glycosyl compounds
Escherichia coli K-12, Gene Ontology annotations

Catalysis of the hydrolysis of any O-glycosyl bond.

Identifier: GO:0004553
Synonyms: O-glucosyl hydrolase activity
Parent terms: is a hydrolase activity, acting on glycosyl bonds
Child terms with annotated genes: lysozyme activity (4); chitinase activity (1); cellulase activity (1); mannosidase activity (2); galactosidase activity (3); glucosidase activity (9); trehalase activity (4); hexosaminidase activity (1); amylase activity (2); glucuronidase activity (1); alpha-D-xyloside xylohydrolase activity (1); xyloglucan 1,6-alpha-xylosidase activity (1); xylanase activity (1); limit dextrin alpha-1,6-maltotetraose-hydrolase activity (1); sulfoquinovosidase activity (1)
Aspect: molecular function
Evidence codes: IBA biological aspect of ancestor; IDA direct assay; IEA electronic annotation; ISS sequence or structural similarity

Genes annotated directly (3):
- ycjT (kojibiose phosphorylase): enables, IBA
- pgaB (poly-beta-1,6-N-acetyl-D-glucosamine N-deacetylase and beta-1,6 glycoside hydrolase): enables, IDA PMID:29684093
- bglB (cryptic 6-phospho-beta-glucosidase B): enables, IEA; ISS

Genes annotated directly: enables, IEA (23):
- mltA (membrane-bound lytic murein transglycosylase A)
- chiA (endochitinase)
- glgX (limit dextrin alpha-1,6-glucohydrolase)
- nagZ (beta-N-acetylglucosaminidase)
- ebgA (evolved beta-D-galactosidase subunit alpha)
- malZ (maltodextrin glucosidase)
- yihQ (sulfoquinovosidase)
- amyA (alpha-amylase)
- chbF (monoacetylchitobiose-6-phosphate hydrolase)
- bglX (putative periplasmic glycoside hydrolase)
- treC (trehalose-6-phosphate hydrolase)
- lpoA (outer membrane lipoprotein - activator of MrcA activity)
- melA (alpha-galactosidase)
- bglA (6-phospho-beta-glucosidase A)
- yicI (alpha-D-xyloside xylohydrolase)
- yagH (putative xylosidase/arabinosidase)
- lacZ (beta-galactosidase)
- slt (soluble lytic murein transglycosylase)
- bcsZ (endo-1,4-D-glucanase)
- uidA (beta-glucuronidase)
- yieL (putative hydrolase YieL)
- ascB (cryptic 6-phospho-beta-glucosidase AscB)
- glgB (1,4-alpha-glucan branching enzyme)

Further genes annotated to more specific terms (9):
- malS (alpha-amylase)
- ygjK (glycoside hydrolase)
- mngB (alpha-mannosidase)
- rrrD (lysozyme)
- treF (cytoplasmic trehalase)
- rrrQ (putative lysozyme)
- gmm (GDP-mannose mannosyl hydrolase)
- treA (periplasmic trehalase)
- yegX (putative glycosyl hydrolase YegX)
